Organism: Homo sapiens
Source: Human Phenotype Ontology gene annotations

Genes with this phenotype in their diseases (1):
- MPI (mannose phosphate isomerase): MPI-congenital disorder of glycosylation (OMIM:602579, 1/1)

Phenotype: Reduced tissue phosphomannose isomerase activity
Activity of the mitochondrial enzyme phosphomannose isomerase (PMI; EC 5.3.1.8) in tissues below the lower limit of normal. The activity can be measured in multiple tissues including leukocytes, fibroblasts, and liver.
Identifier: HP:6000782
Parent terms: is a Abnormal tissue enzyme concentration or activity
